# PMC9279158-41588 2022 1100 MOESM3 ESM.xlsx-Supplementary Table 14-iCMS2 Down

Organism: Homo sapiens
Source: Enrichr library Rummagene signatures
Set type: gene sets mined from supplementary tables of open-access papers
Resource: https://rummagene.com/

Labelled down (284):
FOXA3, PLA2G2A, CEP70, SLC66A2, SLC6A14, ANXA13, AKR7A2, SLC22A23, MUC2, GCNT3, GBP2, GBP1, CA2, GBP3, FCGBP, CASZ1, SLC28A2, NFIC, RELCH, SMCO4, MICOS10-NBL1, AGR2, IMPA2, MPDU1, SMAD4,
UGDH, ERGIC1, DHRS1, PDE4DIP, GBA2, REG1B, FLII, SHROOM3, ABHD3, CTAGE6, TCIRG1, SH3BGRL3, TCEA3, NUMB, LMF2, CLCA4, PALLD, LPCAT4, CRELD2, KLK1, ALDOB, RETNLB, IL1R2, RHOBTB3, KLF9,
GNAQ, STXBP6, CXXC1, ASAP2, VAMP2, CCAR2, KCTD12, DENND2A, CYSTM1, LXN, ELAPOR1, CCDC68, VAPA, GSR, SPRED1, FBXW5, AKAP13, NDRG2, CDC50B, B3GNT7, VILL, AMN, DOCK5, CDKN2A, SEC24D,
NEU4, DMBT1, CA7, TSPAN1, KCNK1, RNF19B, CTAGE8, TSPAN13, CTSE, SMPDL3A, PTAR1, HIF1A, BCAS1, SPDEF, PLAC8, BTBD6, NPTN, SCP2, TC2N, RAP1GAP, CCNG2, IQGAP2, LRRC26, TMED7, ITLN2,
MUC4, SYT13, SIPA1L2, TNFRSF11A, IFI27L2, LMAN1, CA12, SMCHD1, LIMA1, TNIK, MIA3, UGT8, AGR3, ACADS, HSD17B2, GOLM1, VSIG2, ITLN1, TUBB2A, ANPEP, GALNT5, ATP2A3, PCM1, FAM114A1, ST6GALNAC1,
LMNA, UNC13B, MUC1, GSN, MLPH, SLC9A2, BAIAP2L2, MYO5C, GPRIN3, PTPRF, CRIP1, PTPN18, IER3IP1, ALDH6A1, HID1, PDLIM5, PPP3CA, LGR4, IFI27, AKR7L, COPG1, KLF2, PAPSS2, ATP8B1, PYY,
TPSG1, TFF3, ATP8A1, SLC4A4, STXBP5, NR4A2, TENT5A, SMIM14, TMED7-TICAM2, MPPE1, SPON1, CREB3L1, RARRES1, ACER3, GSTZ1, FOXA1, PPP2CB, DEGS2, MCU, PYY3, MMP28, CDC42EP5, TRIP11, ST3GAL4, SOCS6,
TMEM263, IL18, SPINK4, RIOK3, TLN2, FAM107B, HEPACAM2, CTAGE4, DGLUCY, REG4, PIGR, FRMD4B, POLD3, REG1A, ASRGL1, ENTPD8, B3GALT5, CTAGE1, IGFBP2, ABO, LGALS2, EDEM3, NR3C2, CAMK2D, FABP2,
S100A14, ATP5F1A, L1TD1, DIP2A, CDKN2B, SLC37A1, FA2H, NEO1, GSKIP, TYMS, STING1, RASD1, PTGFRN, MBP, GALNT12, PADI2, GPT, CLCA1, SLC25A37, LAMA3, ZNF24, RNASE1, IFI27L1, RASSF6, RHBDL2,
CKAP4, NUDT8, SAMD5, LMO4, CHD3, RGMB, MIA2, FGFBP1, GALNT7, CRACR2B, MAPRE2, CLSTN1, GALNT1, SMAD2, LRP10, SMIM31, ERN2, AKT1, SLC35A1, ANG, SERPINA1, NUCB2, NAA38, FOXP1, HIPK2,
NBL1, NHSL3, QSOX1, SCNN1A, PLA2G10, PPP4R1, CHCHD10, PPP1R12B, RNF11, PTPRH, HIPK1, PIAS2, MUC5B, FFAR4, AKR7A3, TMED10, TOR4A, PLLP, RCOR1, MATN2, NDUFV2, MFHAS1, CTAGE9, AHNAK, CTAGE15,
P2RX4, GOLM2, SLC9A1, NPDC1, CANT1, REP15, ARSA, SGMS2, IMPACT

Study: PMC9279158
